GO term: extrinsic component of cytoplasmic side of plasma membrane
Species: Arabidopsis thaliana
Database: Gene Ontology annotations
Description: The component of a plasma membrane consisting of gene products and protein complexes that are loosely bound to its cytoplasmic surface, but not integrated into the hydrophobic region.
Identifier: GO:0031234
Synonyms: extrinsic to internal leaflet of plasma membrane; extrinsic to internal side of plasma membrane
Parent terms: is a extrinsic component of plasma membrane; part of cytoplasmic side of plasma membrane
Child terms with annotated genes: heterotrimeric G-protein complex (8)
Aspect: cellular component
Evidence codes: IDA direct assay

Genes annotated directly (3):
- ATPI4K ALPHA (Phosphatidylinositol 3- and 4-kinase family protein): located in, IDA PMID:34010411
- RPM1 (NB-ARC domain-containing disease resistance protein): located in, IDA PMID:9861059
- TTL: located in, IDA PMID:15319482

Further genes annotated to more specific terms (8):
- AGB1 (GTP binding protein beta 1)
- AGG2 (G-protein gamma subunit 2)
- AGG3 (guanine nucleotide-binding protein subunit gamma)
- GG1 (Ggamma-subunit 1)
- GP ALPHA 1 (G protein alpha subunit 1)
- XLG1 (extra-large G-protein 1)
- XLG2 (extra-large GTP-binding protein 2)
- XLG3 (extra-large GTP-binding protein 3)
